Organism: Xenopus tropicalis
Source: Gene Ontology annotations
Aspect: biological process
Evidence codes: IEA electronic annotation

Genes annotated directly (1):
- slc37a3 (solute carrier family 37 member 3): acts upstream of or within, IEA

GO term: xenobiotic transmembrane transport
The process in which a xenobiotic, a compound foreign to the organism exposed to it, is transported across a membrane. It may be synthesized by another organism (like ampicilin) or it can be a synthetic chemical.
Identifier: GO:0006855
Synonyms: drug membrane transport
Parent terms: is a xenobiotic transport; is a transmembrane transport
